# abnormal interleukin secretion

Organism: Mus musculus (genes given as human orthologs)
Source: Harmonizome dataset MPO Gene-Phenotype Associations
Set type: phenotype
Association: gene-phenotype associations from phenotyping studies of knockout mice
Measurement: association by various assays depending on phenotype

anomaly in the production or cellular release of soluble factors which stimulate growth-related activities of leukocytes and other cell types, that can act to enhance cell proliferation and differentiation, DNA synthesis, secretion of other biologically active molecules and responses to immune and inflammatory stimuli (Mammalian Phenotype Ontology, MP_0008568)

Genes (370):
AHNAK ICOSLG TESPA1 GNAI2 PDCD1LG2 C3AR1 HCK DTX1 CD44 TNFSF12 IL6ST B3GNT6 TNFRSF10A MAP4K3 MOG ARHGEF6 IL12RB2 IL17RA STAT6 IL5 MAP4K1 ATG16L1 TNFRSF14 EBI3 RIPK2
SH2D2A ITGAX IL1RAP RAP1A PINK1 NFKBIB IL4R PLA2G2D RHBDD3 ING4 IRAK4 VIPR2 LCP1 FLG GPR15 BHLHE41 CCRL2 NDFIP1 USP18 LTBR AZI2 IFNAR1 TNIP1 TLR5 MBP
DMD TLR2 CLNK IDO2 CD300LF TAX1BP1 TNFSF13 NAMPT IL10RB SASH3 TLR8 IL33 P2RX7 DHX58 TRADD TIMD4 CCL5 CCR4 IL25 GPR84 DBNL RSAD2 CADM1 MMP7 PYCARD
CD1D LY96 PRKCQ PTPN22 CXCL16 IL6 TANK PGLYRP4 ZC3H12D PGLYRP1 ATG9A TIGIT MMP28 SKAP1 HCST IFNB1 IFIH1 SLAMF6 HIF1A DUSP4 GPR65 LGMN E2F1 LIG4 IL17RC
ZAP70 RAD50 PBK GIMAP1-GIMAP5 MALT1 RNF128 CD36 ACP1 B2M PPIA IL15 HLA-DQB1 IKBKG DGKZ RABGEF1 PPP3CA SPP1 IL33R CD84 THBS1 TNFRSF21 ARRB2 SUCNR1 EIF2AK2 SLC15A4
IRAK2 TNFRSF1B SQSTM1 SH2D3C SSTR4 HIVEP3 ORAI1 FCMR MGAT5 SOCS3 DGKA IL1B TLR1 IL13 ADORA2A PTPN2 PIM2 DUSP10 IL23R SIRT7 APOE CACNB3 IRF5 F3 PPARG
PELI1 VAV1 NFKBID MAF IL23A NCKAP1L GADD45B TOLLIP GFI1 BHLHE40 TUSC2 MEFV BTLA CLEC10A SLPI FYB1 LGALS3 APBA3 NFKB2 NLRP10 TSLP IL36R IL15RA MARK2 FLT3
ZC3H12A NFIL3 NCOA3 B3GNT2 PPARGC1A MIR155 TNFSF14 ARHGEF5 ASH1L NFATC2IP HSPA1B TNFSF10 IL17F IL2RG HRH1 IL17C PGLYRP3 POMC SOCS2 BCL3 POU2AF1 PILRB NLRX1 SDC1 NFKBIZ
TRPM2 VTCN1 IKBKB ADORA2B HAVCR1 IL1A GBP5 DUSP1 CBLB PRF1 TBK1 NLRC4 FBN1 TIRAP CXCL6 ATF3 LEPR PLCD1 CD74 BPIFA1 CCR5 AIRE STK17B BIRC3 STAT4
HSPB1 IL4 MUC2 RGS16 CNPY3 FPR2 IFIT2 IDO1 TICAM1 SELENOK ADAM17 USP25 MARCHF7 CASP12 CLEC4E IRAK3 IL1R1 CHI3L1 PIK3CG TNFSF4 LAT2 HSH2D ICOS CLIC4 LCP2
IL1RN CISH NLRP6 STAT1 FOS CLEC4D BATF CEBPB TNFAIP3 PRKCD GRN MAPKAPK2 STK4 RFTN1 NFATC2 SIT1 MBTPS1 AIM2 NEDD4 NLRC5 LAPTM5 IL17RB MIF GPR34 SIGIRR
ITK SH2D1A MSR1 NOD1 NLRP3 TRAF3IP2 TBX21 MARCHF1 TIPE2 TNFRSF1A TNFRSF9 IL27RA TLR6 RORA CCL13 MAVS VDR LIF TNFSF11 NOD2 FYN MUC5B LGALS1 NFATC1 NFKB1
IL21R IL13RA2 TLR4 CD200R1 MAP3K8 IL20RB CTSS CRTAM RBPJ CLEC6A TRAFD1 IFNGR1 CCR6 CARD11 IL17A SERPINB1 CCR2 TSC22D3 SIGLEC1 BCL2L1 TICAM2 DRD2 CTSE CORO1A TRPV1
CC2D1A PGLYRP2 CASP4 BAG4 TYROBP NME2 IFNG CD300A NLRP1 CD14 UNC93B1 SAMSN1 MMP1 TLR9 LPAR2 CCR1 CARMIL2 CD19 PRKD2 STIM1 CACNB4 IL12B PCSK1 FASTK FCER1G
IL22 ACKR4 LEP CD28 LAT CTLA4 RASGRF2 CD274 SMAD3 MYD88 EFS CARD9 GATA3 KRT1 TRIB1 MMP9 TRAF6 TLR7 FAS TNFRSF18

Link: http://www.informatics.jax.org/searches/Phat.cgi?id=MP:0008568
